alcohol-forming long-chain fatty acyl-CoA reductase (NADP+) activity
Arabidopsis thaliana, Gene Ontology annotations

Catalysis of the reaction: a long-chain fatty acyl-CoA + 2 H+ + 2 NADPH = a long-chain primary fatty alcohol + CoA + 2 NADP+. A long-chain fatty acid has an aliphatic tail containing 13 to 22 carbons.

Identifier: GO:0102965
Parent terms: is a oxidoreductase activity, acting on the aldehyde or oxo group of donors, NAD or NADP as acceptor
Aspect: molecular function
Evidence codes: EXP inferred from experiment; IDA direct assay; IEA electronic annotation

Genes annotated directly (9):
- AT3G60060 (NAD(P)-binding Rossmann-fold superfamily protein): enables, IEA
- CER4 (Jojoba acyl CoA reductase-related male sterility protein): enables, EXP PMID:16980563; EXP PMID:19062129; IEA
- FAR1: enables, EXP PMID:19062129; IDA PMID:20571114; IEA
- FAR4 (fatty acid reductase 4): enables, IDA PMID:20571114; IEA
- FAR5 (fatty acid reductase 5): enables, IDA PMID:20571114; EXP PMID:24005667; IEA
- FAR6 (fatty acid reductase 6): enables, EXP PMID:19062129; IEA
- FAR7 (fatty acid reductase 7): enables, IEA
- FAR8 (fatty acid reductase 8): enables, EXP PMID:19062129; EXP PMID:24005667; IEA
- MS2: enables, EXP PMID:19062129; IEA
